microRNA set: response to light stimulus (GO:0009416)
Species: Homo sapiens
Database: miEAA, GO Annotations indirect mature

microRNAs (185):
hsa-miR-603, hsa-miR-5582-5p, hsa-miR-2277-3p, hsa-let-7i-5p, hsa-miR-4263, hsa-miR-20b-5p, hsa-miR-103a-3p, hsa-miR-3130-3p, hsa-miR-370-5p, hsa-miR-16-5p, hsa-miR-6077, hsa-miR-7106-5p, hsa-miR-5196-5p, hsa-miR-5002-5p, hsa-miR-484, hsa-miR-4500, hsa-miR-3939, hsa-miR-130b-5p, hsa-miR-328-3p, hsa-let-7d-5p, hsa-miR-4728-5p, hsa-miR-5572, hsa-miR-93-5p, hsa-miR-106b-5p, hsa-miR-4310,
hsa-miR-4735-5p, hsa-miR-6883-5p, hsa-miR-4650-3p, hsa-miR-2276-5p, hsa-miR-3188, hsa-miR-658, hsa-miR-7155-3p, hsa-miR-532-3p, hsa-miR-641, hsa-miR-4649-3p, hsa-miR-3650, hsa-miR-580-5p, hsa-miR-4458, hsa-miR-6825-5p, hsa-miR-4651, hsa-miR-140-3p, hsa-miR-6752-3p, hsa-miR-3975, hsa-miR-218-5p, hsa-miR-3136-3p, hsa-miR-6124, hsa-miR-4793-3p, hsa-miR-6768-3p, hsa-miR-9-5p, hsa-miR-6134,
hsa-miR-455-3p, hsa-miR-4537, hsa-miR-6747-5p, hsa-miR-4643, hsa-miR-485-5p, hsa-miR-6884-5p, hsa-miR-513b-5p, hsa-miR-4474-3p, hsa-miR-4668-5p, hsa-miR-186-3p, hsa-miR-4662a-5p, hsa-miR-4747-5p, hsa-miR-4684-5p, hsa-miR-17-5p, hsa-let-7a-2-3p, hsa-miR-576-5p, hsa-miR-4320, hsa-miR-4455, hsa-miR-3974, hsa-miR-1910-3p, hsa-miR-3170, hsa-miR-216b-3p, hsa-miR-6886-3p, hsa-miR-10a-5p, hsa-miR-6499-3p,
hsa-miR-124-3p, hsa-miR-6734-3p, hsa-miR-4753-5p, hsa-miR-513a-5p, hsa-miR-1273h-5p, hsa-let-7e-5p, hsa-miR-7108-5p, hsa-miR-4533, hsa-miR-24-3p, hsa-miR-208a-3p, hsa-miR-642a-5p, hsa-miR-651-3p, hsa-miR-15b-5p, hsa-miR-6812-3p, hsa-miR-15a-5p, hsa-miR-331-3p, hsa-miR-7157-5p, hsa-miR-10b-5p, hsa-miR-195-5p, hsa-miR-650, hsa-miR-4524b-5p, hsa-miR-6506-5p, hsa-miR-6853-3p, hsa-miR-3612, hsa-miR-1206,
hsa-miR-196a-5p, hsa-miR-6831-5p, hsa-miR-1193, hsa-miR-548an, hsa-miR-3689c, hsa-miR-25-5p, hsa-miR-25-3p, hsa-miR-324-5p, hsa-miR-221-3p, hsa-let-7f-5p, hsa-miR-6812-5p, hsa-miR-376b-3p, hsa-miR-6730-5p, hsa-miR-4496, hsa-miR-938, hsa-miR-6867-5p, hsa-let-7g-3p, hsa-miR-424-5p, hsa-miR-18a-3p, hsa-miR-3927-3p, hsa-miR-8064, hsa-miR-20a-5p, hsa-miR-6780a-5p, hsa-miR-1301-3p, hsa-miR-646,
hsa-let-7c-5p, hsa-miR-499a-5p, hsa-miR-183-5p, hsa-miR-155-5p, hsa-miR-1207-3p, hsa-miR-4664-5p, hsa-miR-33a-5p, hsa-miR-574-5p, hsa-miR-6779-5p, hsa-miR-504-5p, hsa-miR-103b, hsa-miR-6855-5p, hsa-miR-3689a-3p, hsa-miR-519d-3p, hsa-miR-208b-3p, hsa-miR-130b-3p, hsa-miR-3152-3p, hsa-miR-619-5p, hsa-miR-503-5p, hsa-miR-4260, hsa-miR-1252-5p, hsa-miR-342-5p, hsa-miR-8057, hsa-miR-608, hsa-miR-6778-5p,
hsa-let-7c-3p, hsa-miR-6737-5p, hsa-miR-6069, hsa-miR-98-5p, hsa-miR-6516-5p, hsa-miR-450a-2-3p, hsa-miR-6838-5p, hsa-miR-449b-3p, hsa-miR-6785-5p, hsa-miR-6892-3p, hsa-miR-376a-3p, hsa-miR-340-5p, hsa-let-7a-5p, hsa-miR-5089-5p, hsa-miR-497-5p, hsa-miR-8485, hsa-miR-30b-3p, hsa-miR-107, hsa-miR-1233-5p, hsa-miR-493-5p, hsa-miR-6511a-5p, hsa-miR-2467-5p, hsa-miR-149-3p, hsa-miR-3689b-3p, hsa-miR-4524a-5p,
hsa-let-7b-5p, hsa-miR-4284, hsa-miR-6086, hsa-miR-3714, hsa-let-7g-5p, hsa-miR-6799-5p, hsa-miR-4716-5p, hsa-miR-3617-5p, hsa-miR-377-5p, hsa-miR-6819-5p
